Compound: oxatomide
Species: Homo sapiens
Database: DSigDB
Evidence: PubChem bioassay activity

Targets (11):
- AR (androgen receptor): Ratio Potency (uM) 25.8222 uM; AR Potency (uM) 32.2305 uM
- DRD1 (dopamine receptor D1)
- CYP1A2 (cytochrome P450 family 1 subfamily A member 2)
- CYP3A4 (cytochrome P450 family 3 subfamily A member 4): Potency 15.8489 uM
- HIF1A (hypoxia inducible factor 1 subunit alpha): Potency 10.0 uM; Potency 25.1189 uM
- KCNH2 (potassium voltage-gated channel subfamily H member 2): Potency 3.5481 uM
- NR3C1 (nuclear receptor subfamily 3 group C member 1)
- CACNA1H (calcium voltage-gated channel subunit alpha1 H): EC50_1 5.15 uM
- CYP2D6 (cytochrome P450 family 2 subfamily D member 6 (gene/pseudogene)): Potency 0.7943 uM
- TDP1 (tyrosyl-DNA phosphodiesterase 1): Potency 7.4993 uM
- DRD2 (dopamine receptor D2)
